microRNA set: TAP2 binding
Species: Homo sapiens
Database: miEAA, miRPathDB GO Molecular function mature

microRNAs (1):
hsa-miR-324-3p
